# glycerophospholipid biosynthetic process

Organism: Mus musculus
Source: miEAA, miRPathDB GO Biological process mature

microRNAs (2):
mmu-miR-3113-5p mmu-miR-687
